Organism: Caenorhabditis elegans
Source: WormEnrichr library GO Cellular Component AutoRIF Predicted zscore
Set type: genes predicted for the term from their co-expression with genes already linked to it

Genes (200):
H04D03.2 rad-50 rmh-1 Y102A5C.35 met-2 wago-1 pid-4 R144.10 dna-2 F54D10.4 gld-3 spd-5 nmy-2 tftc-3 set-32 bltp-2 aspm-1 bath-34 npp-6 fbxa-207 ctf-18 catp-6 dom-3 pole-1 smg-3
pash-1 rrf-3 smc-4 F26G1.1 fbxa-206 sun-1 glp-1 cku-70 elpc-1 rpc-1 fbxc-43 him-17 nyn-1 rod-1 heri-1 smc-5 tpp-2 hsr-9 duo-3 mus-101 Y57A10A.1 ints-4 eri-1 cid-1 btf-1
ani-2 msh-2 tbcd-1 pid-5 zim-3 fcd-2 athp-2 polq-1 T05F1.2 duo-1 cep-1 Y110A7A.9 C16C8.16 ints-8 ints-7 cec-6 scc-1 mip-2 Y37H2A.18 atl-1 C27F2.7 fbxa-118 him-18 gro-1 npp-10
parg-1 bath-12 bath-14 ythc-2 smgl-2 coh-4 F25G6.9 fan-1 F55A11.4 npp-15 tim-1 C44E4.5 Y37H2A.7 sna-2 T07C4.3 slfl-3 W06A11.4 zyg-9 msh-6 mre-11 isw-1 bath-2 spd-2 czw-1 Y119C1A.1
rad-54.L gon-4 citk-2 ddx-19 fbxa-107 Y50D4A.1 bath-7 C08F8.3 fbxa-95 vps-8 F56D2.2 C28A5.1 nhr-249 C18H2.2 F55A3.7 ddb-1 npp-21 T16G12.6 C16C8.21 F55A3.6 morc-1 B0001.2 msh-5 gcn-2 drh-3
hrpk-2 him-1 dcr-1 ego-1 bath-21 apc-1 hcp-2 Y57A10A.4 D2005.4 lrg-1 mip-1 T26A5.2 Y53C10A.1 sin-3 clk-2 brf-1 bath-1 snpc-4 wrn-1 Y57A10A.5 C09D4.4 Y57A10A.7 lex-1 mbtr-1 drp-1
nefr-1 mut-7 tnsl-1 fbxa-193 mtk-1 gip-2 rtel-1 coh-3 rcor-1 K12D12.5 F52C6.3 K05C4.4 C09E7.8 rga-3 nrde-1 bmk-1 smc-6 plk-1 parn-1 herd-1 C30G12.6 fbxa-197 Y48G1BM.8 F57C9.4 R11D1.1
aap-1 R119.1 syp-6 klp-19 nop-1 set-24 mtr-4 K06B9.4 M162.9 ubr-5 ztf-1 cdk-11.1 htp-3 rcq-5 rpb-2 set-5 fbxa-203 let-363 pold-1 drsh-1 ints-2 M116.5 glh-3 bath-11 hira-1

Gene set: RNA-directed RNA polymerase complex (GO:0031379)
